microRNA set: LUC7L3
Species: Homo sapiens
Database: miEAA, NPInter mature

microRNAs (230):
hsa-miR-106a-3p, hsa-miR-10a-3p, hsa-miR-1179, hsa-miR-1184, hsa-miR-1185-5p, hsa-miR-1200, hsa-miR-122-3p, hsa-miR-1227-3p, hsa-miR-1228-3p, hsa-miR-1244, hsa-miR-125b-5p, hsa-miR-126-3p, hsa-miR-1261, hsa-miR-1264, hsa-miR-1275, hsa-miR-1281, hsa-miR-1283, hsa-miR-1286, hsa-miR-1303, hsa-miR-1305, hsa-miR-130b-3p, hsa-miR-132-3p, hsa-miR-1323, hsa-miR-136-3p, hsa-miR-137-3p,
hsa-miR-138-2-3p, hsa-miR-141-3p, hsa-miR-142-3p, hsa-miR-144-3p, hsa-miR-146a-3p, hsa-miR-1470, hsa-miR-148b-3p, hsa-miR-155-3p, hsa-miR-16-1-3p, hsa-miR-16-2-3p, hsa-miR-181a-2-3p, hsa-miR-181a-3p, hsa-miR-181c-3p, hsa-miR-183-3p, hsa-miR-186-3p, hsa-miR-187-3p, hsa-miR-18b-3p, hsa-miR-191-3p, hsa-miR-1910-5p, hsa-miR-192-3p, hsa-miR-193a-3p, hsa-miR-193b-3p, hsa-miR-195-3p, hsa-miR-200a-3p, hsa-miR-200c-3p,
hsa-miR-202-3p, hsa-miR-203a-3p, hsa-miR-204-3p, hsa-miR-205-3p, hsa-miR-2053, hsa-miR-2054, hsa-miR-211-3p, hsa-miR-2115-3p, hsa-miR-2116-3p, hsa-miR-2117, hsa-miR-212-3p, hsa-miR-215-5p, hsa-miR-219a-1-3p, hsa-miR-221-3p, hsa-miR-222-3p, hsa-miR-223-3p, hsa-miR-26a-1-3p, hsa-miR-26a-2-3p, hsa-miR-26b-3p, hsa-miR-27b-3p, hsa-miR-28-3p, hsa-miR-299-3p, hsa-miR-302a-3p, hsa-miR-302b-3p, hsa-miR-302c-3p,
hsa-miR-302d-3p, hsa-miR-3065-3p, hsa-miR-30a-3p, hsa-miR-30d-3p, hsa-miR-30e-3p, hsa-miR-31-3p, hsa-miR-3126-3p, hsa-miR-3133, hsa-miR-3134, hsa-miR-3136-5p, hsa-miR-3143, hsa-miR-3145-3p, hsa-miR-3148, hsa-miR-3149, hsa-miR-3160-3p, hsa-miR-3163, hsa-miR-3176, hsa-miR-3182, hsa-miR-323b-3p, hsa-miR-330-3p, hsa-miR-335-3p, hsa-miR-33a-3p, hsa-miR-340-3p, hsa-miR-346, hsa-miR-362-3p,
hsa-miR-369-3p, hsa-miR-370-3p, hsa-miR-373-3p, hsa-miR-374a-3p, hsa-miR-374b-3p, hsa-miR-378a-3p, hsa-miR-378b, hsa-miR-378c, hsa-miR-412-3p, hsa-miR-422a, hsa-miR-425-3p, hsa-miR-4251, hsa-miR-4252, hsa-miR-4255, hsa-miR-4261, hsa-miR-4264, hsa-miR-4265, hsa-miR-4272, hsa-miR-4273, hsa-miR-4274, hsa-miR-4276, hsa-miR-4277, hsa-miR-4282, hsa-miR-429, hsa-miR-4296,
hsa-miR-4301, hsa-miR-4302, hsa-miR-4303, hsa-miR-4307, hsa-miR-4311, hsa-miR-4315, hsa-miR-4322, hsa-miR-4324, hsa-miR-4325, hsa-miR-4328, hsa-miR-4329, hsa-miR-449b-3p, hsa-miR-450b-3p, hsa-miR-452-3p, hsa-miR-455-3p, hsa-miR-466, hsa-miR-489-3p, hsa-miR-491-3p, hsa-miR-492, hsa-miR-493-3p, hsa-miR-494-3p, hsa-miR-495-3p, hsa-miR-499a-3p, hsa-miR-500a-3p, hsa-miR-500b-5p,
hsa-miR-501-3p, hsa-miR-502-3p, hsa-miR-508-3p, hsa-miR-509-3-5p, hsa-miR-509-3p, hsa-miR-512-3p, hsa-miR-514a-3p, hsa-miR-514b-3p, hsa-miR-520b-3p, hsa-miR-520c-3p, hsa-miR-520d-3p, hsa-miR-520e-3p, hsa-miR-520g-3p, hsa-miR-520h, hsa-miR-524-3p, hsa-miR-525-3p, hsa-miR-539-5p, hsa-miR-541-3p, hsa-miR-543, hsa-miR-545-3p, hsa-miR-548a-3p, hsa-miR-548a-5p, hsa-miR-548b-3p, hsa-miR-548c-3p, hsa-miR-548d-3p,
hsa-miR-548e-3p, hsa-miR-548f-3p, hsa-miR-548h-5p, hsa-miR-548i, hsa-miR-548j-5p, hsa-miR-548k, hsa-miR-548l, hsa-miR-548m, hsa-miR-548n, hsa-miR-548o-3p, hsa-miR-548p, hsa-miR-548t-5p, hsa-miR-548w, hsa-miR-548x-3p, hsa-miR-550a-3p, hsa-miR-550a-5p, hsa-miR-554, hsa-miR-556-3p, hsa-miR-559, hsa-miR-561-3p, hsa-miR-562, hsa-miR-570-3p, hsa-miR-573, hsa-miR-576-3p, hsa-miR-578,
hsa-miR-579-3p, hsa-miR-582-3p, hsa-miR-583, hsa-miR-587, hsa-miR-588, hsa-miR-589-3p, hsa-miR-593-3p, hsa-miR-595, hsa-miR-600, hsa-miR-605-5p, hsa-miR-607, hsa-miR-621, hsa-miR-625-3p, hsa-miR-630, hsa-miR-641, hsa-miR-643, hsa-miR-652-3p, hsa-miR-654-3p, hsa-miR-655-3p, hsa-miR-656-3p, hsa-miR-670-5p, hsa-miR-675-3p, hsa-miR-6866-3p, hsa-miR-7-1-3p, hsa-miR-7-2-3p,
hsa-miR-708-3p, hsa-miR-889-3p, hsa-miR-9-3p, hsa-miR-921, hsa-miR-924
